myofibril assembly
Xenopus tropicalis, Gene Ontology annotations

Formation of myofibrils, the repeating units of striated muscle.

Identifier: GO:0030239
Parent terms: is a cellular component assembly involved in morphogenesis; is a actomyosin structure organization; is a supramolecular fiber organization; is a membraneless organelle assembly; part of striated muscle cell development
Child terms with annotated genes: skeletal myofibril assembly (3); sarcomere organization (19); sarcomerogenesis (1); cardiac myofibril assembly (6); striated muscle myosin thick filament assembly (1)
Aspect: biological process
Evidence codes: IBA biological aspect of ancestor

Genes annotated directly: involved in, IBA (9):
myl9, lmod2, snx25, tmod3, neurl2, tmod2, flii, pgm5, lmod3

Further genes annotated to more specific terms (24):
- acta1 (actin, alpha 1, skeletal muscle)
- actn1 (actinin alpha 1)
- csrp1 (cysteine and glycine rich protein 1)
- csrp2 (cysteine and glycine rich protein 2)
- csrp3 (cysteine and glycine rich protein 3)
- ctnnd1 (catenin delta 1)
- fhod3 (formin-like 3)
- krt8 (keratin 8, gene 1)
- mybpc1 (myosin binding protein C1)
- mybpc2 (myosin binding protein C2)
- mybpc3 (myosin binding protein C3)
- mybph (myosin binding protein H)
- mylk3 (myosin light chain kinase 3)
- myom1 (myomesin 1)
- myom2 (myomesin 2)
- myom3 (myomesin 3)
- nebl (nebulette)
- nrap (nebulin related anchoring protein)
- tcap (titin-cap)
- tnnt1 (troponin T1, slow skeletal type)
- tnnt2 (troponin T2, cardiac type)
- tnnt3 (troponin T3, fast skeletal type)
- ttn (titin)
- XB5889096 (myosin-binding protein C, fast-type-like)
